microRNA set: GO0071549 cellular response to dexamethasone stimulus
Species: Mus musculus
Database: miEAA, miRWalk GO mature

microRNAs (14):
mmu-miR-101a-3p mmu-miR-106b-5p mmu-miR-133a-3p mmu-miR-142a-3p mmu-miR-17-5p mmu-miR-20a-5p mmu-miR-223-3p mmu-miR-24-3p mmu-miR-30e-5p mmu-miR-362-5p mmu-miR-425-5p mmu-miR-433-3p mmu-miR-7b-5p mmu-miR-96-5p
